ventricular cardiac muscle cell differentiation
Danio rerio, Gene Ontology annotations

The process in which a relatively unspecialized cell acquires specialized features of a ventricular cardiac muscle cell. Cardiac muscle cells are striated muscle cells that are responsible for heart contraction. The ventricle is the part of the heart that pumps blood out of the organ.

Identifier: GO:0055012
Synonyms: ventricular cardiomyocyte differentiation; ventricular heart muscle cell differentiation
Parent terms: is a cardiac muscle cell differentiation
Child terms with annotated genes: ventricular cardiac muscle cell development (5)
Aspect: biological process
Evidence codes: IMP mutant phenotype

Genes annotated directly (1):
- fgf8a (fibroblast growth factor 8a): acts upstream of or within, IMP PMID:19395641

Shown not to apply (1):
- isl1a (ISL LIM homeobox 1a): acts upstream of or within, IMP PMID:19395641

Further genes annotated to more specific terms (5):
- mylk3 (myosin light chain kinase 3)
- opa1 (OPA1 mitochondrial dynamin like GTPase)
- cmlc1 (cardiac myosin light chain-1)
- myh7 (myosin heavy chain 7)
- icam3 (intercellular adhesion molecule 3)
